Organism: Homo sapiens
Source: ChEA3 tissue library, lymphatic
Content: genes co-expressed with the factor in samples of this tissue

Co-expressed genes (300):
TENT4A, ANO8, HSD17B3, RPL9P29, UCN, TMEM81, RGS2, FST, PAM16, CH507-42P11.8, PIGA, RHOXF1, KLK14, ITPKA, VSIG1, ZDHHC11, PRR22, TCN1, ANKK1, CALML6, ARRDC2, CFAP144P1, ANKRD24, GARIN1A, MAFK,
HSF4, FOXJ1, RP11-5A19.5, CSNK1E, FAM229A, RASD1, MTND4P20, CTC-575D19.1, AC145212.2, GPAT4, RP11-704M14.2, ARL14, SOX21, CCDC57, CRIPAK, SLC18B1, SLC6A3, RP11-290P14.2, ZC3H12A, CYP2C9, TNK1, NFKBIB, CA9, AC068134.10, SNORC,
AKR7L, FAHD2CP, ANKRD13C-DT, IER5L, ADHFE1, PJVK, GTPBP3, S100P, DUSP8, CTD-2108O9.4, CXCR4, HNRNPKP5, UBALD2, AC018638.1, RHBDL1, CYP2C8, JOSD1, GLI4, ZNF331, PLA2G4B, POU5F1, CYP2AB1P, FCHO1, RP11-974F13.1, ENO3,
FOXQ1, RP11-1223D19.6, MYRF, CRTC2, BCL3, TFF1, AC112229.1, OVGP1, ASIC3, MUC5AC, SCX, PER1, MAP3K10, CCNL2, ACTMAP, LSMEM1, KMT5C, RP3-395C13.1, RFNG, NAT2, TSNAXIP1, SLC22A5, IDUA, NAT9, ZNF10,
DIP2C-AS1, TAAR3P, BDKRB1, RP13-608F4.5, AKR7A3, ANKRD53, RP11-375N15.1, TOB1, LRRC39, TNFSF9, PITPNC1, RP5-1056L3.3, TBC1D3L, LIN37, NOL3, SOHLH2, TRAF4, INHA, RAB40C, FAM170A, UGT1A10, STX2, NOXA1, EPS8L3, CLDN9,
FTH1P19, TM4SF4, CBX3P2, SARAF, RP13-644M16.3, NSMF, KIFC2, PILRB, RP1-203C2.4, UBALD1, LRIT3, GRB14, PCSK4, ATG4D, JUND, SLC26A9, DRC8, NTN5, SLC7A2, NSMCE3, OSER1, ATOH7, FKBP11, ONECUT3, POLR1C,
RP11-762B21.5, NRBP2, QTRT1, CHIAP1, INSL4, PPARD, OAT, TENT5C, SLC25A18, ZFYVE28, SPOUT1, TSPYL2, KYAT1, NPEPL1, RP11-397E7.4, AC018641.7, WFIKKN1, CLBA1, CTU2, ANKS3, RP11-400G3.5, CHMP4BP1, AC007881.4, TNS4, NSG1,
FAM107B, STRCP1, CEBPB, CDKN1B, PRSS50, ADAMTSL5, SRRM5, PTP4A1, CREB3L1, RP11-339F13.2, RP1-228P16.1, GCH1, ZMYND19, CTD-3057O21.1, IRX3, PNMA5, KNDC1, PHF1, NDUFB4P8, NOP2, USP36, AC069282.6, PLK3, RP3-407E4.3, RP5-1187M17.10,
NMRAL1, ZDHHC11B, TIGIT, SLC26A11, HPCAL4, PLEKHG2, SAP18P3, ARSL, HSBP1L1, YPEL5, MRPL55, PAIP2B, ZNF603P, QPCTL, CATSPERB, MAGOH2P, HSD11B1L, ZBTB48, TMEM150A, UGT1A8, SLC12A7, KCNJ16, TJP3, OR2H2, ZNF266,
ZNF703, FBXL21P, RP11-70K10.2, SPTBN5, CSNK1D, FBXL8, FBXL6, STX10, LUC7L, KRTAP16-1, PMM1, DNAAF1, CAPN14, RHBDD2, YJU2B, GPT2, PIM3, AC006978.6, ZNF394, GHRHR, RP3-461F17.1, MTCYBP24, CACNB3, GS1-304P7.1, IGFALS,
XXCOS-LUCA11.5, FUT5, R3HDM4, NSUN5P2, DRC4, MAPK8IP3, TECR, TMEM198, BBC3, SMAD3, RP4-612B18.3, DUSP16, ZNF76, GSDMB, NXF1, TRIM74, AC004985.12, HSPE1, PIERCE1, MT1P1, MT1X, HDAC10, CELSR3, LETMD1, CDK5RAP3,
SPIRE2, GAGE10, MT-CO3, CYTH2, HCN3, KRTAP5-1, PRR14, MATN4, GDPD3, DPM3, MATCAP1, CDA, PPP2R5C, DNAJB2, RP11-321C24.4, TSSK3, PABPC1L, GLA, AP000580.1, ERRFI1, KCNG2, PRPS1P2, B3GAT1, SETD6, OPN3

Transcription factor: TGIF1 (TGFB induced factor homeobox 1)
